GO term: adenylylsulfatase activity
Species: Homo sapiens
Database: Gene Ontology annotations
Description: Catalysis of the reaction: 5'-adenylyl sulfate + H2O = AMP + 2 H+ + sulfate.
Identifier: GO:0047627
Synonyms: adenylylsulphatase activity
Parent terms: is a hydrolase activity, acting on acid anhydrides, in sulfonyl-containing anhydrides
Aspect: molecular function
Evidence codes: IDA direct assay; IEA electronic annotation

Genes annotated directly (1):
- FHIT (fragile histidine triad diadenosine triphosphatase): enables, IDA PMID:18694747; IEA
